# liver cancer cell

Organism: Homo sapiens
Source: TISSUES (Jensen lab), knowledge channel; confidence from 1 to 5
Aspect: BrendaTissueOBO

Malignant (cancer) cells are found in the tissues of the liver.

Genes annotated directly: confidence 4, UniProtKB-RC (275):
ABCA5, ABCB6, ABHD6, ABI1, ABLIM3, ACACA, ACBD4, ACSL5, ACSS3, ACTBL2, ADHFE1, ADI1, ADPRS, AKR1B10, ALKBH5, AMDHD1, ANAPC5, ANKRD50, AP5M1, APOF, ARHGEF28, ARMC10, ASNSD1, ATF5, ATIC,
ATP13A1, ATP9A, AZI2, BFAR, BRAF, C9orf78, CACYBP, CAD, CADPS2, CALML5, CASZ1, CAV2, CBX1, CCAR1, CCDC40, CCDC47, CCT3, CCT7, CEP290, CEP85, CHD7, CHP2, CLTC, COP1, CORO7,
CORO7-PAM16, CPN2, CPSF3, CRLS1, CRTC3, CTAG2, CWC22, CYFIP1, DCAF11, DCAF12, DDX31, DGAT2, DGCR8, DGKD, DHRS2, DHX33, DNAJA3, DNM1L, DPP8, DTD1, DTL, ECD, ECI2, EHD4, EIF2B3,
EIF3A, EIF3M, ELMOD3, ENGASE, EPAS1, ERMP1, ESRP2, ESYT1, ETNK2, FASTKD4, FBXO11, FBXO45, FERMT1, FGF2, FNBP1L, FOCAD, G2E3, GABPB1, GBA1, GCC1, GCKR, GGT1, GPR35, GTF3C3, GZF1,
H2BC17, HAVCR2, HAX1, HBP1, HCFC1, HDAC10, HDDC2, HDGF, HEATR6, HIF1A, HLF, HMGA2, HSD17B13, IFI27L2, IFT46, IGHMBP2, INO80D, INTS3, ISCA1, ISYNA1, KARS1, KLF11, KLHDC2, KLHL21, KPNA1,
KPNA2, KRABD4, KYNU, LGALS1, LIMA1, LIMK2, LMBR1, LMF1, LONRF1, LRRC47, MAD2L1, MAGEC2, MAP1LC3B, MAP3K8, MAPK14, MAPK3, MAPK7, MB21D2, MED15, MET, MFSD2A, MIOS, MKS1, MRPL50, MRPS22,
MRTFA, MSL3, MTDH, MVK, MYO5C, NIN, NOB1, NOC3L, NOL9, NPAS1, NR1I2, NR5A2, NRF1, NTRK1, NUGGC, OGT, P3H4, PARD3, PCIF1, PCSK6, PHF20, PON3, PPAT, PPP2CB, PRMT5,
PRPSAP1, PRTFDC1, PSD3, PSMC4, PSMC5, PSMD3, PTBP1, PUDP, PXYLP1, PYROXD1, QARS, RABEP2, RBBP6, RBM15, RC3H2, RETSAT, RFC1, RHNO1, RIOK2, RNF128, RNF19A, RNF43, RNF8, RPL28, RPL7,
RPS12, RSBN1, RTCB, RYR3, SART3, SCAP, SEC11A, SEC11C, SERPINB3, SERPINF1, SESN2, SINHCAF, SIRT5, SLA2, SLC22A9, SLC23A1, SLC25A29, SLC38A2, SLC38A4, SLC38A5, SLC66A1, SMIM7, SMOX, SMYD2, SORBS2,
SRP14, SRSF11, SUGT1, SUPT16H, SYBU, TASP1, TBC1D8B, TESK1, TEX10, TFAM, TFDP3, TMEM139, TMEM176A, TOMM6, TP73, TPR, TPTE, TPX2, TSR1, TUFT1, UBR4, URI1, USP47, USP48, UTP6,
VARS1, VIM, VPS54, WBP1L, WDCP, WDR77, WDR82, YKT6, YWHAG, YWHAQ, ZBTB14, ZC4H2, ZDHHC7, ZFHX3, ZFR, ZNF211, ZNF322, ZNF396, ZNF397, ZNF407, ZNF513, ZNF574, ZNF621, ZNHIT6, ZW10

Identifier: BTO:0000594
Child terms with annotated genes: hepatoma cell (260)
